# mannose:sodium symporter activity

Organism: Sus scrofa
Source: Gene Ontology annotations
Aspect: molecular function
Evidence codes: IBA biological aspect of ancestor; ISS sequence or structural similarity

Enables the transfer of a solute or solutes from one side of a membrane to the other according to the reaction: D-mannose(out) + Na+(out) = D-mannose(in) + Na+(in).

Genes annotated directly (1):
- SLC5A10 (solute carrier family 5 member 10): enables, ISS; IBA

Identifier: GO:0140929
Parent terms: is a carbohydrate:monoatomic cation symporter activity; is a solute:sodium symporter activity; is a mannose transmembrane transporter activity
